GO term: filtration diaphragm assembly
Species: Drosophila melanogaster
Database: Gene Ontology annotations
Description: The aggregation, arrangement and bonding together of a set of components to form a filtration diaphragm, a specialized cell-cell junction found between the cells of the excretory system, which provides a barrier for filtration of blood or hemolymph.
Identifier: GO:0036058
Parent terms: is a cell-cell junction assembly
Child terms with annotated genes: nephrocyte diaphragm assembly (7)
Aspect: biological process
Evidence codes: IMP mutant phenotype

Genes annotated directly (2):
- kirre (kin of irre): involved in, IMP PMID:24335255
- Src64B (Src oncogene at 64B): involved in, IMP PMID:24335255

Further genes annotated to more specific terms (5):
- Amph (Amphiphysin)
- Klf15 (Kruppel-like factor 15)
- pyd (polychaetoid)
- scramb1 (scramblase 1)
- sns (sticks and stones)
